tRNA wobble uridine modification
Homo sapiens, Harmonizome dataset GO Biological Process Annotations 2025

The process in which a uridine in position 34 of a tRNA is post-transcriptionally modified. (Gene Ontology, GO_0002098)

Link: http://amigo.geneontology.org/amigo/term/GO:0002098
Set type: biological process
Association: gene-biological process associations from curated gene annotations
Measurement: association by literature curation

Genes (17):
- CTU1 (cytosolic thiouridylase subunit 1)
- KTI12 (KTI12 chromatin associated homolog)
- TRMU (tRNA mitochondrial 2-thiouridylase)
- TRMT9B (tRNA methyltransferase 9B (putative))
- ELP5 (elongator acetyltransferase complex subunit 5)
- ELP3 (elongator acetyltransferase complex subunit 3)
- MTO1 (mitochondrial tRNA translation optimization 1)
- URM1 (ubiquitin related modifier 1)
- KDELR2 (KDEL endoplasmic reticulum protein retention receptor 2)
- CTU2 (cytosolic thiouridylase subunit 2)
- MOCS3 (molybdenum cofactor synthesis 3)
- ALKBH8 (alkB homolog 8, tRNA methyltransferase)
- ELP6 (elongator acetyltransferase complex subunit 6)
- ELP4 (elongator acetyltransferase complex subunit 4)
- DPH3 (diphthamide biosynthesis 3)
- GTPBP3 (GTP binding protein 3, mitochondrial)
- ELP2 (elongator acetyltransferase complex subunit 2)
